FOSL1 (Homo sapiens): relations recorded in MSigDB transcription factor motif sets

FOSL1 has its expression controlled by E2F1; ELF2; ETS1; ETS2; HNF4A; JUN [PMID 9155033, 12773579, 17082637, 18435914]; LMO2; MAFG; MAZ; MYC [PMID 17643117]; NFE2; POU3F2; SP1; SRF; TCF3; TP53; VDR; ZBTB14.